Organism: Homo sapiens
Source: miEAA, miRPathDB Reactome mature

microRNAs (36):
hsa-miR-454-3p, hsa-miR-543, hsa-miR-200c-3p, hsa-miR-4643, hsa-miR-4693-3p, hsa-miR-3666, hsa-miR-6894-5p, hsa-miR-143-3p, hsa-miR-365a-3p, hsa-miR-488-3p, hsa-miR-433-3p, hsa-miR-27b-3p, hsa-miR-139-5p, hsa-miR-6716-5p, hsa-miR-4632-3p, hsa-miR-4295, hsa-miR-27a-3p, hsa-miR-200b-3p, hsa-miR-378a-3p, hsa-miR-429, hsa-miR-224-5p, hsa-let-7a-5p, hsa-miR-155-5p, hsa-miR-6730-5p, hsa-miR-126-3p,
hsa-miR-17-5p, hsa-miR-615-3p, hsa-miR-301a-3p, hsa-miR-130a-3p, hsa-miR-3143, hsa-miR-301b-3p, hsa-miR-2054, hsa-miR-200a-3p, hsa-miR-152-3p, hsa-miR-653-5p, hsa-miR-760

microRNA set: Signaling by Ligand-Responsive EGFR Variants in Cancer
